GO2000009 negative regulation of protein localization at cell surface
Homo sapiens, miEAA, miRWalk GO mature

microRNAs (10):
hsa-let-7b-5p hsa-miR-124-3p hsa-miR-92a-3p hsa-miR-340-5p hsa-let-7e-5p hsa-miR-155-5p hsa-let-7a-5p hsa-miR-324-5p hsa-miR-26b-5p hsa-miR-7-5p
